Organism: Homo sapiens
Source: miEAA, miRBase Seed family mature

microRNAs (1):
hsa-miR-4743-5p

microRNA set: GGCCGGA
